Disease: congenital myasthenic syndrome 7
Species: Xenopus tropicalis
Database: Alliance of Genome Resources disease annotations
Description: A congenital myasthenic syndrome characterized by autosomal dominant inheritance of presynaptic defects with onset of symptoms in early childhood that has material basis in heterozygous mutation in the SYT2 gene on chromosome 1q32.
Identifier: DOID:0110659
Synonyms: CMS7; congenital myasthenic syndrome 7 presynaptic; congenital presynaptic myasthenic syndrome with or without motor neuropathy; MYSPC
Parent terms: is a autosomal dominant disease; is a congenital myasthenic syndrome
Evidence codes: IEA electronic annotation

Associated genes (3):
- syt1 (synaptotagmin 1): implicated via orthology, IEA based on Syt1 (Dme)
- syt5 (synaptotagmin 5): implicated via orthology, IEA based on Syt1 (Dme)
- syt8 (synaptotagmin 8): implicated via orthology, IEA based on Syt1 (Dme)
